Organism: Arabidopsis thaliana
Source: Gene Ontology annotations
Aspect: molecular function
Evidence codes: IBA biological aspect of ancestor; IEA electronic annotation

Genes annotated directly: enables, IEA; IBA (4):
AT1G66500, PCFS4, AT5G43620, AT2G36480

Genes annotated directly: enables, IBA (8):
AT3G61800 AT5G08565 AT5G46030 AT5G65180 ELF7 ELF8 PHP SPT42

Further genes annotated to more specific terms (7):
AT4G20330, AT4G21010, AT4G35540, NERD, RAP74, VIP4, VIP5

GO term: RNA polymerase II complex binding
Binding to an RNA polymerase II core enzyme, a multisubunit eukaryotic nuclear RNA polymerase typically composed of twelve subunits.
Identifier: GO:0000993
Synonyms: RNA polymerase II core binding; RNAP II core binding
Parent terms: is a RNA polymerase core enzyme binding
Child terms with annotated genes: RNA polymerase II general transcription initiation factor binding (4); RNA polymerase II C-terminal domain binding (3)
